tRNA aminoacylation
Candida tropicalis MYA-3404, Gene Ontology annotations

The chemical reactions and pathways by which the various amino acids become bonded to their corresponding tRNAs. The most common route for synthesis of aminoacyl tRNA is by the formation of an ester bond between the 3'-hydroxyl group of the most 3' adenosine of the tRNA and the alpha carboxylic acid group of an amino acid, usually catalyzed by the cognate aminoacyl-tRNA ligase. A given aminoacyl-tRNA ligase aminoacylates all species of an isoaccepting group of tRNA molecules.

Identifier: GO:0043039
Synonyms: aminoacyl-tRNA biosynthesis; aminoacyl-tRNA biosynthetic process; tRNA charging
Parent terms: is a tRNA metabolic process; is a amino acid activation
Child terms with annotated genes: tRNA aminoacylation for protein translation (35)
Aspect: biological process
Evidence codes: IEA electronic annotation

Genes annotated directly: acts upstream of or within, IEA (7):
- CTRG_00789 (glutamate--tRNA ligase)
- CTRG_03507 (putative alanine--tRNA ligase)
- FRS2 (phenylalanine--tRNA ligase subunit alpha)
- GLN4 (glutamine--tRNA ligase)
- GUS1 (glutamate--tRNA ligase)
- MSF1 (phenylalanine--tRNA ligase)
- THS1 (threonine--tRNA ligase)

Further genes annotated to more specific terms (28):
GRS1 CTRG_00760 MST1 ALA1 CTRG_05159 CTRG_04449 NAM2 FRS1 SES1 WRS1 CTRG_03001 MES1 DPS1-1 CDC60 MSW1 TYS1 KRS1 CTRG_04758 ILS1 MSM1 PRS CTRG_03581 MSK1 CTRG_02971 CTRG_05125
CTRG_04450 DED81 VAS1
